# renal medulla

Organism: Homo sapiens
Source: Harmonizome dataset TISSUES Text-mining Tissue Protein Expression Evidence Scores
Set type: tissue
Association: protein-tissue associations from automated text-mining of biomedical literature
Measurement: association by text-mining

The inner section of the kidney. (BRENDA Tissue and Enzyme Source Ontology, BTO_0001167)

Genes (339):
AQP2, SLC14A2, AKR1B1, NFAT5, DNAH8, AVP, AQP1, AQP3, SLC14A1, REN, SLC5A3, NPPA, BRINP2, SLC5A4, PTGS2, TALDO1, SLC12A1, NOS3, KNG1, AVPR2, ACE, CLCNKA, KCNJ1, EGLN1, EDNRA,
ATP6AP2, SLC6A12, EDN1, AGT, CYS1, NOS1, SLC6A7, CHDH, SQOR, HMOX1, AQP4, PLA2G1B, SORD, HSPA4, PTGS1, CTXN2, ATP11A, REL, ATP6V1B1, CHST12, SLC12A2, COL5A3, MRE11, RAD18, ALB,
SCNN1A, BHMT, DECR1, PHLDA3, SCNN1B, SOD2, CUL5, SFMBT2, TSC22D2, GDPD5, TSC22D4, AFMID, EDNRB, GTF2H5, CAT, HYAL4, SLC9A5, TINAG, SLC9A6, NR3C2, PGF, FXYD4, CHEK1, IP6K1, HIF1A,
PTGES, UTS2, SH3TC2, MME, HSPA1A, CDO1, EGR1, NPR1, HSPA4L, PTGIS, AGTR1, MGAM, H2AX, RNASEH2A, SCCPDH, SLC4A5, PTGDS, LEP, UTS2B, CES3, IP6K2, JPT2, COMMD1, UTS2R, PTH,
ATP4A, PAPPA2, CDON, COL12A1, GUCY2C, TERF2, CRYAB, ECE1, MLYCD, HPGD, PTGER4, ASTN1, PKM, CNGA1, DLST, TSC22D1, PRB3, SLC4A10, WNT7B, CYP4A22, FXYD5, PKLR, OSTF1, ATP12A, CLDN14,
HOXB7, SLC6A6, COL8A1, GRIN3B, CLDN10, HSD11B2, DNM3, SLC26A7, SLC4A11, CFTR, RBMS2, NPHP3, DNPEP, EPRS1, SLC4A8, ADAMTS1, CLNS1A, AASS, ADD3, INS, GPX5, ADCY2, GADD45A, GPX4, MATN2,
GYS2, SLC6A20, SNAPIN, ATM, GPX1, SULT4A1, COL5A2, TBK1, ACAA2, GATA2, WEE1, NPTXR, GNAS, ACE2, CALCA, ATF2, NPR3, CYP20A1, SLC22A12, MAPK9, EDN3, LDLRAD4, DDIT3, EPHB6, SLC12A7,
COLEC12, SS18, BMP7, SLC19A2, NEK8, SLC9A2, SLC9A9, BSND, NPHP1, PTGER3, SLC4A2, ADD2, ARHGAP32, LPCAT3, INVS, NLRP12, NPPC, CORO1A, GYS1, ACTB, ADM, CCNA2, VAMP1, ENPEP, PRCP,
ACTG1, RHBG, PISD, ATP7A, AMY2A, RENBP, WNT9B, CITED1, PDE7A, NOS2, STXBP2, PTGES2, COL5A1, DDC, ALPG, CHRM3, ALPL, GCG, ALPP, HSD17B4, KCNA1, SLC12A6, TSC22D3, CYP4A11, NAPA,
MZF1, SOX18, AK2, MET, KCNA6, PKD2, NSF, PKHD1, WNK4, STX7, ADCY6, PURB, GRK4, CLCA4, NUP88, KIF3B, CLCA2, VAPA, CFLAR, STX4, MPDZ, VAMP2, ATP1B1, BTC, MC3R,
GPC4, CLCA1, BMPR1A, MAP2K1, FCGRT, PLS3, PDE5A, CALM2, CALM3, CALM1, ABCC5, SLC4A1, CNTN1, SHB, SNAP25, COA8, CA2, GNA15, GNA11, PKD1, ADRA2B, STX1A, MC5R, NDUFB9, NLE1,
RNPEP, VAMP3, IMPA1, NFATC3, GPC1, WNK1, AKR1A1, CIB1, SLC3A2, SLC16A7, AKAP13, MC2R, SCNN1G, CTSH, MYL12A, ANXA4, MYH9, ADRA2A, AMPD2, ARHGEF12, CCNG1, PRSS8, RACK1, TSKU, PDE1A,
PINX1, SLC9A1, ZFYVE9, SLC9A3, P2RY2, GPC3, SCN10A, ABCG1, TRPC3, ILK, ADCY5, GADD45G, TRPC6, AREG, RER1, AGL, ADCY3, FADS2, DLD, SOX17, RAD50, PSMC6, KCNJ2, UMOD, CALCR,
HCN1, PTMS, CAV3, HCN2, NOX1, LGALS4, CXCR2, GRB2, NOX4, PROM1, PPARD, MMUT, SGK1, MLX
